# PMC6997384 F3

Organism: Homo sapiens
Source: Enrichr library PFOCR Pathways 2023
Set type: genes read from a pathway figure of a published paper
Resource: https://pfocr.wikipathways.org/

Genes (9):
APC, CD4, EPO, EPOR, GRB2, IL2RA, IL2RB, JAK1, TPR

Study: PMC6997384
